olfactory bulb interneuron differentiation
Homo sapiens, miEAA, miRPathDB GO Biological process mature

microRNAs (3):
hsa-miR-145-5p, hsa-miR-146a-5p, hsa-miR-218-5p
